Organism: Mus musculus
Source: CellMarker 2.0
Tissue: Undefined
Condition: normal

Marker genes (3):
- Nkg7 (natural killer cell group 7 sequence): experiment (PMID 33900375)
- Klrb1c (killer cell lectin-like receptor subfamily B member 1C): experiment (PMID 33900375)
- Zbtb16 (zinc finger and BTB domain containing 16): experiment (PMID 33900375)

Cell type: Natural killer T(NKT) cell, Undefined
Papers: STARTRAC analyses of scRNAseq data from tumor models reveal T cell dynamics and therapeutic targets. The Journal of experimental medicine 2021 (PMID 33900375)
